Transcription factor: EGR3 (early growth response 3) (part 2 of 8)
Species: Homo sapiens
Database: UniBind robust binding sites
Method: ChIP-seq peaks with a well-placed motif match, within 1000 bases of a transcription start site; from most of the collection's experiments

Genes with a site, most supported first, continued:
CPEB3, MARCHF5, IDE, KIF11, HHEX, EXOC6, CYP26A1, MYOF, CEP55, FFAR4, FRA10AC1, SLC35G1, PLCE1, NOC3L, TBC1D12, HELLS, AL157834.1, PAWRP1, ALDH18A1, TCTN3, ENTPD1, CC2D2B, ENTPD1-AS1, CCNJ, ZNF518A,
AC021037.1, TLL2, TM9SF3, PIK3AP1, LCOR, SLIT1, LOC112268065, ARHGAP19, ARHGAP19-SLIT1, FRAT1, FRAT2, ENSG00000225850, RRP12, AL355490.2, PGAM1, ZDHHC16, EXOSC1, MMS19, UBTD1, ANKRD2, HOGA1, ENSG00000249967, MORN4, PI4K2A, AVPI1,
MARVELD1, ZFYVE27, SFRP5, GOLGA7B, GOLGA7B-DT, CRTAC1, R3HCC1L, AL139241.1, LOXL4, HPS1, HPS1-AS1, ENSG00000289758, HPSE2, CNNM1, GOT1, GOT1-DT, SLC25A28, ENSG00000260475, ENTPD7, AL133353.1, COX15, CUTC, ENSG00000285932, DNMBP, ERLIN1,
CHUK, ENSG00000227492, BLOC1S2, SCD, ENSG00000231188, OLMALINC, ENSG00000289301, NDUFB8, ENSG00000255339, HIF1AN, PAX2, SLF2, AL138762.1, SEMA4G, AL133215.1, MRPL43, TWNK, SFXN3, PDZD7, KAZALD1, KAZALD1-DT, TLX1, TLX1NB, LBX1-AS1, AL133387.1,
AL133387.2, BTRC, POLL, DPCD, FBXW4, AC010789.2, FGF8, NPM3, OGA, KCNIP2-AS1, KCNIP2, ARMH3, HPS6, ENSG00000229629, LDB1, PPRC1, NOLC1, PITX3, GBF1, PSD, FBXL15, CUEDC2, MIR146B, C10orf95, C10orf95-AS1,
SLC68A1, SUFU, TRIM8, ENSG00000272933, ARL3, SFXN2, ENSG00000166272, CYP17A1, ENSG00000213061, PTGES3P4, BORCS7, ENSG00000270316, AL358790.1, AS3MT, CNNM2, LOC107984265, NT5C2, ENSG00000229256, INA, PCGF6, TAF5, PDCD11, ATP5MK, CALHM2, CALHM1,
NEURL1, AL121929.1, SH3PXD2A-AS1, SH3PXD2A, STN1, LOC102724351, SLK, ENSG00000289744, SFR1, CFAP43, GSTO1, ITPRIP, CFAP58, CFAP58-DT, SORCS3, SORCS1, XPNPEP1, ADD3, ADD3-AS1, MXI1, SMNDC1, LOC105378482, DUSP5, SMC3, RBM20,
PDCD4, ENSG00000203497, AL158163.1, SHOC2, BBIP1, ADRA2A, GPAM, ZDHHC6, VTI1A, ENSG00000234017, LOC103344931, TCF7L2, ENSG00000233547, CASP7, LOC124900297, NHLRC2, DCLRE1A, ADRB1, CCDC186, MIR2110, VWA2, AFAP1L2, ABLIM1, LOC101927692, FHIP2A,
LINC02626, ATRNL1, GFRA1, SPMIP5, HSPA12A-AS1, HSPA12A, ENO4, SHTN1, AC023283.1, KCNK18, SLC18A2, PDZD8, EMX2, RAB11FIP2, CASC2, FAM204A, LINC00867, SLC25A18P1, CACUL1, NANOS1, LINC03036, EIF3A, ENSG00000289126, DENND10, SFXN4,
PRDX3, GRK5, ENSG00000228485, MIR4681, RGS10, TIAL1, BAG3, INPP5F, RN7SL846P, MCMBP, SEC23IP, ENSG00000223455, PLPP4, WDR11, WDR11-DT, RN7SKP167, FGFR2, ATE1, ENSG00000226864, AC063960.1, TACC2, PLEKHA1, HTRA1, ENSG00000285955, FAM24B,
C10orf88B, C10orf88, PSTK, IKZF5, ACADSB, HMX3, HMX2, BUB3, LINC02641, CHST15, OAT, NKX1-2, LHPP, ENSG00000229455, AL513190.1, FAM53B, EEF1AKMT2, ENSG00000258539, ABRAXAS2, AL731577.2, ENSG00000289280, CTBP2, RPS27P18, EDRF1, EDRF1-DT,
AL158835.2, BCCIP, UROS, FANK1, ADAM12, C10orf90, DOCK1, INSYN2A, PTPRE, AL158166.1, ENSG00000232259, AL390236.1, MKI67, AL355537.1, ENSG00000289087, MGMT, AL355531.1, AL354950.2, MIR4297, EBF3, C10orf143, GLRX3, ENSG00000230098, LINC01164, FP565171.1,
PPP2R2D, BNIP3, JAKMIP3, ENSG00000235010, STK32C, LRRC27, PWWP2B, LINC02870, ENSG00000226900, INPP5A, CFAP46, ENSG00000232903, LINC01168, ENSG00000256925, ADGRA1, KNDC1, UTF1, VENTX, MIR202HG, MIR202, AL592071.1, TUBGCP2, ZNF511, ZNF511-PRAP1, PRAP1,
ECHS1, PAOX, MTG1, CYP2E1, AL161645.1, BET1L, RIC8A, MIR6743, SIRT3, PSMD13, PGGHG, AC136475.3, IFITM5, IFITM1, ENSG00000251661, B4GALNT4, SIGIRR, ANO9, PTDSS2, RNH1, LOC124906938, AC137894.1, HRAS, RASSF7, LMNTD2,
MIR210, MIR210HG, PHRF1, CDHR5, DRD4, DEAF1, TMEM80, EPS8L2, AP006621.4, TALDO1, GATD1, GATD1-DT, CEND1, SLC25A22, PANO1, PIDD1, RPLP2, PNPLA2, CRACR2B, CD151, AP006621.1, TSPAN4, CHID1, AP2A2, LINC02688,
ENSG00000198788, MUC5B, TOLLIP, TOLLIP-DT, ENSG00000287935, ENSG00000285985, BRSK2, AC091196.1, DUSP8, KRTAP5-1, KRTAP5-2, KRTAP5-3, KRTAP5-4, IFITM10, CTSD, AC068580.1, ENSG00000250644, ENSG00000230834, SYT8, AC051649.1, LSP1, PRR33, TNNT3, MIR483, IGF2,
AC132217.2, INS, INS-IGF2, TH, ASCL2, TSPAN32, C11orf21, CD81, CD81-AS1, TSSC4, AC124057.1, KCNQ1, TRPM5, KCNQ1OT1, CDKN1C, SLC67A1, SLC67A1-AS, PHLDA2, NAP1L4, CARS1, AC108448.3, OSBPL5, AC108448.1, AC109309.1, MRGPRE,
ZNF195, TSSC2, FAM86GP, AC127526.4, LOC101927708, TRPC2, ART5, NUP98, PGAP2, RHOG, STIM1, STIM1-AS1, MIR4687, RRM1, LINC02749, TRIM21, ENSG00000291144, TRIM68, OR51S1, TRIM6, TRIM6-TRIM34, TRIM5, FHIP1B, CNGA4, CCKBR,
SMPD1, APBB1, TRIM3, ARFIP2, TIMM10B, ENSG00000283977, DNHD1, RRP8, ILK, AC091564.2, TAF10, AC091564.6, TPP1, DCHS1, MRPL17, ZNF215, AC087280.2, ZNF214, NLRP14, SYT9, PPFIBP2, SYT9-AS1, AC107884.2, NLRP10, EIF3F,
TUB, AC116456.1, RIC3, RIC3-DT, LMO1, STK33, TRIM66, RPL27A, DENND2B, AKIP1, C11orf16, TMEM9B, ENSG00000254860, NRIP3, NRIP3-DT, SCUBE2, DENND5A, TMEM41B, IPO7, ZNF143, ZNF143-AS1, WEE1, ENSG00000289518, SWAP70, SBF2-AS1,
RNU7-28P, AC011092.3, SBF2, ENSG00000254554, AMPD3, RNF141, IRAG1-AS1, CTR9, EIF4G2, LOC101928053, ZBED5, ZBED5-AS1, LOC124902629, ENSG00000270897, KC877392.1, GALNT18, ENSG00000286959, USP47, DKK3, LINC02547, AC124276.1, MICAL2, PARVA, TEAD1, RASSF10,
ENSG00000254670, BMAL1, ENSG00000290083, BTBD10, AC021269.3, FAR1, ENSG00000254791, SPON1, RRAS2, COPB1, PSMA1, ENSG00000256206, PDE3B, CYP2R1, CALCB, ENSG00000289116, C11orf58, PLEKHA7, ENSG00000290957, RPS13, PIK3C2A, NUCB2, KCNJ11, ABCC8, ENSG00000287898,
OTOG, KCNC1, SERGEF, TPH1, SAAL1, ENSG00000255254, SLC25A51P4, HPS5, GTF2H1, LDHA, LDHC, TSG101, ENSG00000289499, UEVLD, ENSG00000279837, SPTY2D1, TMEM86A, IGSF22, PTPN5, ZDHHC13, CSRP3, E2F8, PCNAP4, NAV2, ENSG00000254453,
DBX1, HTATIP2, PRMT3, NELL1, ENSG00000171714, FANCF, GAS2, SVIP, AC006299.1, LUZP2, ANO3, ENSG00000254819, FIBIN, BBOX1, CCDC34, LGR4, LGR4-AS1, LIN7C, BDNF-AS, BDNF, KIF18A, METTL15, KCNA4, ARL14EP, ARL14EP-DT,
ENSG00000254489, MPPED2, DNAJC24, DCDC1, ELP4, IMMP1L, PAX6, ENSG00000281880, ENSG00000285283, AL035078.3, RCN1, WT1-AS, WT1, ENSG00000278822, EIF3M, PRRG4, QSER1, DEPDC7, TCP11L1, CSTF3, CSTF3-DT, HIPK3, KIAA1549L, C11orf91, ENSG00000284969,
CD59, FBXO3, LMO2, CAPRIN1, LOC101929918, NAT10, ABTB2, CAT, AL137224.1, PDHX, APIP, CD44, CD44-DT, SLC1A2, SLC1A2-AS2, PAMR1, FJX1, TRIM44, LDLRAD3, COMMD9, PRR5L, AC009656.1, RAG1, TRAF6, ENSG00000280331,
IFTAP, RAG2, LRRC4C, API5, TTC17, AC087276.2, AC068205.1, HSD17B12, ALKBH3, ENSG00000246250, ACCS, EXT2, ALX4, CD82, CD82-AS1, AC010768.2, LINC02704, TSPAN18, TP53I11, LOC105376650, PRDM11, AC103681.2, ENSG00000254427, ENSG00000255267, LOC124902665,
CHST1, LOC100507384, LINC02716, SLC35C1, CRY2, MAPK8IP1, LARGE2, PHF21A, ENSG00000254871, AC116021.1, ENSG00000289990, DGKZ, MDK, CHRM4, AMBRA1, ATG13, HARBI1, ZNF408, ARHGAP1, CKAP5, LRP4-AS1, LRP4, CSTPP1, ARFGAP2, PACSIN3,
DDB2, NR1H3, ACP2, MADD, SPI1, MIR4487, PSMC3, RAPSN, AC090559.2, CELF1, PTPMT1, KBTBD4, NDUFS3, KF459542.1, FAM180B, C1QTNF4, MTCH2, FNBP4, NUP160, PTPRJ, ENSG00000254879, MIR3161, PANK3P1, APLNR, CNOT12,
SSRP1, SLC43A1, TIMM10, UBE2L6, SERPING1, MIR130AHG, YPEL4, CLP1, ZDHHC5, MED19, TMX2, TMX2-CTNND1, SELENOH, ENSG00000254732, CTNND1, LPXN, ZFP91, ENSG00000255073, CNTF, GLYATL1, GLYATL1-AS1, FAM111B, ENSG00000289635, FAM111A, FAM111A-DT,
LOC100422399, LINC02739, ENSG00000255139, OSBP, PATL1, STX3, AP000640.1, MRPL16, AP000777.1, CCDC86, AP000777.2, ZP1, TMEM109, TMEM109-DT, TMEM132A, ENSG00000256196, RNU6-933P, ENSG00000279549, VPS37C, VWCE, TKFC, DDB1, TMEM138, CYB561A3, TMEM216,
CPSF7, SDHAF2, ENSG00000256591, SAXO4, LOC105369329, LRRC10B, MIR4488, AP003559.1, SYT7, LOC101927495, RPLP0P2, DAGLA, MYRF, MYRF-AS1, TMEM258, FEN1, MIR611, FADS2, FADS1, MIR6746, FADS3, RAB3IL1, BEST1, FTH1, ENSG00000279491,
LINC02733, INCENP, AP002793.1, SCGB1D2, ASRGL1, AP003306.2, AP003064.1, AP001363.2, EEF1G, ENSG00000289562, TUT1, ENSG00000255508, MTA2, ROM1, EML3, B3GAT3, GANAB, INTS5, SNORA57, CSKMT, ENSG00000255432, C11orf98, LBHD1, UQCC3, UBXN1,
LRRN4CL, BSCL2, GNG3, TTC9C, ZBTB3, POLR2G, TAF6L, AP001160.2, TMEM179B, AP001160.3, MIR6748, TMEM223, MIR6514, NXF1, STX5, STX5-DT, TEX54, WDR74, RNU2-2, SLC3A2, SNHG1, SNORD25, SNORD26, CHRM1, SLC22A8,
PLAAT2, PLAAT3, ATL3, RTN3, ZFTA, SPINDOC, MARK2, RNU6-1306P, NAA40, COX8A, ENSG00000256100, OTUB1, FLRT1, AP000721.2, MACROD1, STIP1, ENSG00000289486, FERMT3, TRPT1, NUDT22, VEGFB, AP001453.1, FKBP2, LOC114841035, PPP1R14B,
PPP1R14B-AS1, PLCB3, BAD, GPR137, KCNK4, KCNK4-CATSPERZ, ESRRA, PRDX5, TRMT112, CCDC88B, MIR7155, RPS6KA4, LINC02724, AP005273.2, AP005273.1, SLC22A11, NRXN2, NRXN2-AS1, RASGRP2, PYGM, SF1, ENSG00000269038, MAP4K2, MEN1, CDC42BPG,
MIR192, MIR194-2, ATG2A, PPP2R5B, MAJIN, BATF2, ARL2, ARL2-SNX15, SNX15, ENSG00000270775, SAC3D1, NAALADL1, CDCA5, ZFPL1, VPS51, TM7SF2, AP003068.1, ZNHIT2, AP003068.3, ENSG00000278952, MRPL49, FAU, SYVN1, CAPN1, CAPN1-AS1,
POLA2, ENSG00000285816, AP000944.6, CDC42EP2, LOC105369344, DPF2, TIGD3, ENSG00000289231, SLC25A45, NEAT1, ENSG00000278144, ENSG00000289259, ENSG00000289883, ENSG00000279243, AP000769.6, MALAT1, AP000769.2, MASCRNA, SCYL1, LTBP3, FAM89B, ENSG00000290026, EHBP1L1, ENSG00000289339, KCNK7,
MAP3K11, PCNX3, MIR4690, SIPA1, RELA, RELA-DT, RN7SL309P, KAT5, RNASEH2C, AP5B1, MUS81, CFL1, EFEMP2, CTSW, FIBP, CCDC85B, FOSL1, DRAP1, C11orf68, SART1, BANF1, EIF1AD, GAL3ST3, PACS1, AP006287.2,
KLC2, LOC124902694, RAB1B, ENSG00000254762, AP001107.2, CNIH2, ENSG00000245156, YIF1A, TMEM151A, AP001107.3, RIN1, B4GAT1, B4GAT1-DT, SLC29A2, AP001107.5, MRPL11, PELI3, DPP3, ENSG00000255517, BBS1, ZDHHC24, ACTN3, ENSG00000250105, RBM14, RBM14-RBM4,
RBM4, RBM4B, SPTBN2, TOP6BL, RCE1, LRFN4, PC, MIR3163, C11orf86, SYT12, MIR6860, KDM2A, AP001885.3, ANKRD13D, SSH3, AP001885.2, POLD4, AP003419.2, CLCF1, ENSG00000256514, AP003419.3, RAD9A, PPP1CA, TBC1D10C, CARNS1,
RPS6KB2, ENSG00000255949, CORO1B, TMEM134, AIP, PITPNM1, CDK2AP2, ENSG00000289343, CABP2, GSTP1, NDUFV1, NDUFV1-DT, ENSG00000231793, NUDT8, ACY3, UNC93B5, FAM86C2P, ENSG00000254610, ENSG00000290995, UNC93B1, ALDH3B1, NDUFS8, GLTC1, TCIRG1, MIR6753,
AP002807.1, CHKA, ENSG00000255236, KMT5B, C11orf24, LOC105369363, LRP5, PPP6R3, TESMIN, IGHMBP2, MRPL21, AP000808.1, MRGPRD, AP003071.4, TPCN2, ENSG00000287725, MIR3164, MYEOV, IFITM9P, LINC02953, LINC02747, LINC01488, LTO1, FGF19, FGF4,
AP007216.1, AP007216.2, ANO1, AP003555.2, AP003555.1, AP000879.2, FADD, PPFIA1, ENSG00000289074, CTTN, ENSG00000246889, SHANK2-AS1, SHANK2, ACTE1P, DHCR7, DHCR7-DT, NADSYN1, ENSG00000254924, KRTAP5-7, KRTAP5-8, KRTAP5-10, AP000867.5, KRTAP5-11, AP003498.1, FAM86C1P,
ENSG00000291186, ALG1L9P, RNF121, XNDC1N, XNDC1N-ZNF705EP-ALG1L9P, MIR3165, NUMA1, LRRC51, LRTOMT, LAMTOR1, ANAPC15, FOLR3, FOLR3P1, FOLR1, INPPL1, ENSG00000274664, LINC01537, MIR139, RNU7-105P, PDE2A-AS1, PDE2A, ENSG00000256007, ARAP1, STARD10, ENSG00000285693,
ATG16L2, FCHSD2, AP002761.2, P2RY2, LOC124902709, AP002761.4, ENSG00000256347, ARHGEF17, ARHGEF17-AS1, RELT, ENSG00000256448, FAM168A, LOC100419713, PLEKHB1, RAB6A, AP002770.1, MRPL48, PAAF1, COA4, ENSG00000256898, AP003717.1, UCP2, AP003717.4, C2CD3, PPME1,
P4HA3, P4HA3-AS1, PGM2L1, AP001372.1, AP001085.1, KCNE3, LIPT2, LIPT2-AS1, POLD3, ENSG00000279353, MIR4696, CHRDL2, RNF169, SPCS2, XRRA1, NEU3, ENSG00000255136, TPBGL, ARRB1, RPS3, SNORD15A, KLHL35, GDPD5, SERPINH1, ENSG00000255326,
MAP6, MOGAT2, DGAT2, DGAT2-DT, AP003031.1, UVRAG, ENSG00000255507, PPP1R1AP1, AP000785.1, WNT11, LINC02761, THAP12, GVQW3, EMSY, LRRC32, AP003119.1, TSKU, TSKU-AS1, AP003119.3, ACER3, B3GNT6, CAPN5, MYO7A, PAK1, AP003680.1,
AQP11, CLNS1A, RSF1, AAMDC, ENSG00000255115, INTS4, KCTD14, NDUFC2, NDUFC2-KCTD14, ALG8, KCTD21-AS1, USP35, KCTD21, AP003086.1, GAB2, NARS2, TENM4-AS1, MIR708, TENM4, FAM181B, PRCP, DDIAS, RAB30, RAB30-DT, PCF11,
ANKRD42, ANKRD42-DT, DLG2, TMEM126B, TMEM126A, CREBZF, SYTL2, CCDC83, ENSG00000279742, PICALM, EED, ENSG00000288809, HIKESHI, PRSS23, FZD4, FZD4-DT, TMEM135, AP005436.3, RAB38, CTSC, LOC101929174, GRM5, NOX4, NAALAD2, FAT3,
SLC36A4, SMCO4, CEP295, TAF1D, BKGD, ENSG00000284057, MED17, HEPHL1, GPR83, MRE11, ANKRD49, C11orf97, FUT4, PIWIL4-AS1, AMOTL1, CWC15, KDM4D, ENDOD1, ENSG00000245552, SESN3, FAM76B, CEP57, MIR1260B, CCDC82, JRKL,
CNTN5, ARHGAP42, ARHGAP42-AS1, PGR, ENSG00000282728, TRPC6, KIAA1191P2, CEP126, CFAP300, YAP1, ENSG00000270868, BIRC3, BIRC2, ENSG00000288833, TMEM123, TMEM123-DT, WTAPP1, DCUN1D5, DYNC2H1, PDGFD, MSANTD4, AASDHPPT, KBTBD3, GUCY1A2, ALKBH8,
ELMOD1, SLN, SLC35F2, RAB39A, CUL5, AP003307.1, ACAT1, AP002433.1, NPAT, ATM, C11orf65, POGLUT3, EXPH5, DDX10, ZC3H12C, RDX, LOC124902752, FDX1, ARHGAP20, POU2AF3, BTG4, HOATZ, LAYN, SIK2, PPP2R1B,
ALG9, CFAP68, FDXACB1, ENSG00000258529, CRYAB, HSPB2, HSPB2-C11orf52, C11orf52, DIXDC1, DLAT, PIH1D2, NKAPD1, TIMM8B, SDHD, ENSG00000255292, ENSG00000214264, PTS, LINC02762, ENSG00000288070, NCAM1, NCAM1-AS2, TTC12, TTC12-DT, MIR4301, DRD2,
ZW10, USP28, HTR3A, ZBTB16, ENSG00000289230, NNMT, RBM7, C11orf71, ENSG00000255663, REXO2, NXPE1, CADM1, ENSG00000257087, AP003174.1, AP000997.3, ENSG00000256717, ENSG00000279771, ENSG00000236437, BUD13, BUD13-DT, APOA5, APOA4, APOA1, SIK3, PAFAH1B2,
ENSG00000254678, SIDT2, TAGLN, PCSK7, RNF214, BACE1, CEP164, AP000892.1, DSCAML1, FXYD6, FXYD6-FXYD2, IL10RA, TMPRSS4, SCN4B, MPZL3, MPZL2, ENSG00000280032, UBE4A, ATP5MG, AP001267.1, ENSG00000285827, KMT2A, AP001267.2, TMEM25, TTC36-AS1,
ARCN1, ENSG00000255239, BCL9L, MIR4492, RN7SL688P, UPK2, CENATAC, ENSG00000255121, ENSG00000254909, RPS25, TRAPPC4, ENSG00000283704, SLC37A4, HYOU1, VPS11, LOC124902769, HMBS, H2AX, DPAGT1, ENSG00000289124, C2CD2L, HINFP, ABCG4, NLRX1, NHERF4,
CBL, MCAM, ENSG00000245385, MFRP, USP2-AS1, USP2, ENSG00000263873, THY1, ENSG00000255377, ENSG00000289553, KRT8P7, NECTIN1-AS1, NECTIN1, ENSG00000254854, LOC124902771, ENSG00000288047, TRIM29, LOC107984399, OAF, POU2F3, TLCD5, ARHGEF12, GRIK4, LOC101929227, TBCEL,
TRPC6P5, SC5D, ENSG00000271022, SORL1, SORL1-AS1, MIR100HG, UBASH3B, CRTAM, JHY, HSPA8, AP000926.2, AP001970.1, CLMP, LOC124900305, GRAMD1B, SCN3B, ZNF202, ENSG00000290080, ENSG00000186268, PANX3, FYRD1, SPA17, SIAE, NRGN, ENSG00000255045,
ESAM, ESAM-AS1, MSANTD2, MSANTD2-AS1, ROBO3, ENSG00000254943, ROBO4, CCDC15, CCDC15-DT, SLC37A2, TMEM218, ENSG00000289631, AP001007.2, PKNOX2, PKNOX2-DT, ENSG00000149557, EI24, STT3A, CHEK1, ENSG00000288907, ENSG00000260209, HYLS1, DDX25, PUS3, CDON,
AP001893.3, RPUSD4, SIRAL1, FOXRED1, SRPRA, TIRAP, DCPS, TIRAP-AS1, ST3GAL4, ENSG00000254607, KIRREL3-AS3, ETS1, MIR6090, FLI1, ENSG00000255369, KCNJ5, KCNJ5-AS1, ARHGAP32, BARX2, LINC01395, ENSG00000289223, NFRKB, PRDM10, PRDM10-DT, APLP2,
ZBTB44-DT, ZBTB44, ADAMTS8, ADAMTS15, ENSG00000236616, LINC02873, NTM, MIR4697, IGSF9B, LINC02730, LINC02731, AP000911.1, JAM3, VPS26B, NCAPD3, ACAD8, THYN1, GLB1L3, ENSG00000289399, GLB1L2, B3GAT1, B3GAT1-DT, AP001999.3, AP001999.1, ENSG00000256263,
IQSEC3, ENSG00000256540, AC007406.1, SLC6A12-AS1, SLC6A12, LOC102723544, SLC6A13, AC007406.5, KDM5A, CCDC77, B4GALNT3, LOC105369595, NINJ2, NINJ2-AS1, WNK1, RNU4ATAC16P, RAD52, ERC1, AC004803.1, WNT5B, ADIPOR2, LRTM2, CACNA2D4, DCP1B, AC005342.1,
ENSG00000256837, ENSG00000151067, AC005414.1, ENSG00000246627, ENSG00000256902, FKBP4, ITFG2-AS1, ITFG2, ENSG00000258325, NRIP2, FOXM1, RHNO1, TULP3, TEAD4, TSPAN9, TSPAN9-IT1, ENSG00000291189, ENSG00000257048, PRMT8, ENSG00000290204, THCAT155, CRACR2A, ENSG00000283138, PARP11, TIGAR,
FERRY3, RAD51AP1, DYRK4, ENSG00000272921, AKAP3, NDUFA9, ENSG00000255639, GALNT8, GAU1, KCNA6, KCNA6-AS1, KCNA1, AC005906.2, AC006063.4, KCNA5, AC005906.3, ANO2, VWF, CD9, PLEKHG6, SCNN1A, LTBR, AC005840.2, TAPBPL, CD27-AS1,
VAMP1, NCAPD2, MRPL51, GAPDH, IFFO1, NOP2, CHD4, ENSG00000285238, LPAR5, ING4, AC125494.1, ZNF384, ENSG00000289303, PIANP, RNU6-781P, COPS7A, ENSG00000288814, AC125494.2, MLF2, PTMS, RN7SL380P, CD4, GPR162, P3H3, USP5,
TPI1, LRRC23, ENSG00000111671, RPL13P5, DSTNP2, ENO2, ATN1, C12orf57, RNU7-1, U47924.2, PTPN6, EMG1, PHB2, ENSG00000290146, C1S, LPCAT3, C1R, C1RL, C1RL-AS1, CLSTN3, AC018653.3, PEX5, AC018653.1, LOC100419928, GDF3,
DPPA3, NANOG, SLC2A14, RPS20P29, ENSG00000290484, RPS20P28, SLC2A3, FOXJ2, C3AR1, NECAP1, ENSG00000279865, FAM66C, FAM90A1, ALG1L10P, FAM86FP, AC092745.5, ENSG00000284687, LINC00937, ENSG00000284673, AC092490.2, RIMKLB, ENSG00000256904, A2ML1, PHC1, AC006581.2,
M6PR, LINC00612, A2M-AS1, A2M, LINC02367, ENSG00000256673, ENSG00000278635, ENSG00000214826, LOC374443, LOC105369728, ENSG00000291107, CD69, CLEC2B, GABARAPL1, ENSG00000256155, KLRK1-AS1, MAGOHB, STYK1, PRH1, PRH2, SMIM10L1, AC134349.1, IQSEC3P2, ENSG00000256237, ETV6,
BCL2L14, LRP6, MANSC1, BORCS5, LOH12CR2, AC007619.1, DUSP16, CREBL2, GPR19, CDKN1B, AC008115.1, DDX47, GPRC5A, MIR614, GPRC5D-AS1, HEBP1, HTR7P1, AC023790.2, FAM234B, GRIN2B, ATF7IP, ENSG00000244573, ENSG00000290040, H4C16, WBP11,
C12orf60, MGP, RERG, PTPRO, EPS8, STRAP, DERA, MGST1, LMO3, PLEKHA5, AEBP2, ENSG00000256879, PYROXD1, RECQL, GOLT1B, LDHB, ENSG00000285854, KCNJ8, ABCC9, CMAS, ST8SIA1, C2CD5, ENSG00000250166, ETNK1, ETNK1-DT,
LINC02955, SOX5, BCAT1, ENSG00000255921, DNAI7, ETFRF1, KRAS, AC087239.1, ENSG00000289928, AC022367.1, MIR4302, RASSF8, RASSF8-AS1, BHLHE41, AC022509.3, SSPN, ENSG00000255968, ITPR2, INTS13, FGFR1OP2, TM7SF3, MED21, STK38L, BMAL2, ENSG00000290042,
PPFIBP1, KLHL42, MANSC4, ENSG00000256378, PTHLH, CCDC91, AC022364.1, FAR2, ERGIC2, TMTC1, IPO8, AC012673.1, CAPRIN2, LINC00941, AC010198.1, TSPAN11, ENSG00000226472, ENSG00000290531, DDX11, DDX11-AS1, ENSG00000291250, SINHCAF, LINC02387, DENND5B, DENND5B-AS1,
ETFBKMT, AMN1, AMN1-AS1, RPLP2P4, RESF1, BICD1, BICD1-AS1, LOC100420186, FGD4, DNM1L, YARS2, AC087588.3, PKP2, AC087311.2, SYT10, ALG10, RNA5SP357, AK6P2, CPNE8, ENSG00000257718, KIF21A, SLC2A13, LRRK2, LINC01779, CNTN1,
ENSG00000257680, PDZRN4, AC090630.1, GXYLT1, YAF2, PPHLN1, ZCRB1, PRICKLE1, ADAMTS20, PUS7L, IRAK4, TWF1, TMEM117, NELL2, DBX2, ENSG00000257319, PLEKHA8P1, ANO6, ARID2, SCAF11, ENSG00000289046, SLC38A1, SLC38A2, SLC38A2-AS1, SLC38A4-AS1,
AC008035.1, SLC38A4, AMIGO2, PCED1B, ENSG00000257906, RPAP3, ENSG00000257433, RAPGEF3, SLC48A1, AC004241.4, HDAC7, AC121338.1, VDR, TMEM106C, ENSG00000279840, COL2A1, ENSG00000257985, AC004801.5, AC004801.3, SENP1, PFKM, ASB8, CCDC184, ENSG00000279875, ENSG00000269514,
ZNF641, AC090115.1, KANSL2, CCNT1, AC117498.1, ADCY6, ADCY6-DT, ENSG00000271547, CACNB3, DDX23, RND1, DRC2, RPL32P27, ARF3, ENSG00000272822, WNT10B, WNT1, AC011603.3, DDN, DDN-AS1, PRKAG1, KMT2D, RHEBL1, DHH-AS1, TUBA1B,
ENSG00000258017, TUBA1A, TUBA1C, ENSG00000258101, TROAP, TROAP-AS1, C1QL4, DNAJC22, SPATS2, AC020612.4, MCRS1, AC020612.3, RNU6-834P, ENSG00000258284, PRPF40B, FMNL3, TMBIM6, NCKAP5L, BCDIN3D-AS1, BCDIN3D, FAIM2, AQP6, RACGAP1, SMARCD1, GPD1,
COX14, AC074032.1, CERS5, LIMA1, FAM186A, LARP4, DIP2B, ATF1, TMT1A, ENSG00000289695, RNU6-87P, SLC11A2, CSRNP2, TFCP2, POU6F1, DAZAP2, SMAGP, SLC4A8, GALNT6, SLC4A8-AS1, SCN8A, HNRNPA3P10, FIGNL2-DT, FIGNL2, ACVR1B,
TAMALIN, NR4A1, ATG101, AC025259.1, KRT80, ENSG00000257137, LINC00592, KRT7-AS, ENSG00000285102, ENSG00000257830, AC121757.1, KRT89P, KRT75, KRT6A, KRT5, KRT73-AS1, KRT2, KRT3, KRT78, KRT18, KRT8, EIF4B, TNS2, TNS2-AS1, SPRYD3,
IGFBP6, ENSG00000258074, ENSG00000257808, CSAD, ZNF740, RARG, LOC122455340, SLC61A1, ESPL1, PFDN5, ENSG00000288663, AAAS, SP1, AMHR2, PRR13, ENSG00000257379, PCBP2, ENSG00000273658, PCBP2-OT1, MAP3K12, NPFF, ATF7, ATF7-NPFF, ATP5MC2, CALCOCO1,
LINC03233, RN7SKP289, HOXC13, ENSG00000274817, HOXC11, HOXC10, ENSG00000251151, HOXC8, HOXC6, ENSG00000250654, LOC100240735, LINC03234, ENSG00000250432, LINC02381, AC023794.6, SMUG1, CBX5, HNRNPA1, ENSG00000289154, NFE2, COPZ1, ENSG00000258086, AC079313.2, ENSG00000289854, ZNF385A,
ITGA5, ENSG00000257477, PDE1B, DCD, AC027287.2, NEUROD4, OR10AE3P, AC009779.5, TMT1B, ITGA7, RDH5, CD63, ORMDL2, SARNP, DNAJC14, TMEM198B, PYM1, DGKA, CDK2, PMEL, AC025162.1, RAB5B, SUOX, IKZF4, RPS26,
AC034102.3, ERBB3, PA2G4, RPL41, ZC3H10, AC034102.7, AC034102.6, MYL6B, MYL6, MYL6B-AS1, SMARCC2, AC073896.4, RNF41, NABP2, ANKRD52, COQ10A, CS, ENSG00000257303, ENSG00000144785, CNPY2, PAN2, STAT2, ENSG00000274569, AC024884.2, TIMELESS,
SPRYD4, GLS2, ENSG00000285528, RBMS2, RNU6-343P, BAZ2A, ATP5F1B, SNORD59A, PTGES3, NACA, HSD17B6, PRIM1, ENSG00000278400, AC026120.3, ACKR5, TAC3, NEMP1, NAB2, STAT6, LRP1, MIR1228, SHMT2, AC137834.2, COXFA4L2, R3HDM2,
R3HDM2-DT, INHBE, LOC124902947, ARHGAP9, MARS1, MIR6758, DDIT3, LOC128125814, MBD6, KIF5A, PIP4K2C, DTX3, ARHGEF25, SLC26A10P, B4GALNT1, OS9, AGAP2-AS1, AGAP2, TSPAN31, CDK4, CYP27B1, METTL1, EEF1AKMT3, ENSG00000257921, TSFM,
AC025165.5, AC025165.4, CTDSP2, LINC03235, ATP23, LRIG3, LRIG3-DT, SLC16A7, TAFA2, USP15, MIR6125, MON2, MIRLET7IHG, AC048341.2, AVPR1A, ENSG00000279444, DPY19L2, RXYLT1, RXYLT1-AS1, SRGAP1, LOC100419700, AC020611.2, AC025576.2, KICS2, ENSG00000243024,
XPOT, TBK1, AC135279.4, RASSF3, RASSF3-AS1, ENSG00000280320, TBC1D30, GNS, ENSG00000288591, WIF1, LEMD3, LOC124902953, MSRB3, ENSG00000255866, LOC105369187, LINC02454, HMGA2, LLPH, LLPH-DT, TMBIM4, ENSG00000228144, ENSG00000225422, HELB, GRIP1, CAND1,
LINC02420, IFNG-AS1, SAXO6, RAP1B, ENSG00000289173, NUP107, LOC100507250, SLC35E3, MDM2, ENSG00000257289, CPM, CPSF6, ENSG00000257818, AC020656.2, AC020656.1, YEATS4, FRS2, CCT2, RAB3IP, RAB3IP-DT, MYRFL, CNOT2, PRANCR, KCNMB4, PTPRB,
PTPRR, LGR5, ZFC3H1, FAABTP, RAB21, TBC1D15, TPH2, TRHDE, ENSG00000236333, KCNC2, CAPS2, GLIPR1L1, AC121761.2, GLIPR1L2, KRR1, PHLDA1, ENSG00000257839, NAP1L1, OSBPL8, ENSG00000257526, ZDHHC17, CSRP2, AC124784.1, E2F7, SYT1,
PAWR, ENSG00000258048, RNA5SP363, PPP1R12A, PPP1R12A-AS1, MIR618, LIN7A, ACSS3, PPFIA2, METTL25, CCDC59, TMTC2, AC091214.1, SLC6A15, ALX1, RASSF9, RLIG1, KITLG, LOC105369885, AC010201.3, AC010201.2, ENSG00000139323, GALNT4, POC1B-GALNT4, ENSG00000270344,
ATP2B1, ATP2B1-AS1, ENSG00000257725, BTG1, ENSG00000245904, EEA1, LOC105369908, AC138123.1, ENSG00000257512, NUDT4, ENSG00000257252, UBE2N, RN7SL737P, SOCS2, SOCS2-AS1, CRADD, RN7SKP263, PLXNC1, AC073655.3, AC073655.1, CEP83, CEP83-DT, MIR5700, TMCC3, NDUFA12,
NR2C1, VEZT, FGD6, METAP2, USP44, NTN4, AMDHD1, CCDC38, LTA4H, ENSG00000283422, ELK3, ENSG00000287454, CDK17, NEDD1, RNU4-41P, SLC9A7P1, TMPO, TMPO-AS1, SLC25A3, APAF1, IKBIP, ANKS1B, AC078916.1, BLTP3B, BLTP3B-DT,
RN7SL176P, ACTR6, ENSG00000257489, GOLGA2P5, SCYL2, DEPDC4, NR1H4, GAS2L3, ANO4, AC063947.1, SLC5A8, UTP20, ARL1, ENSG00000257514, GNPTAB, DRAM1, AC084398.2, RPL9P24, WASHC3, NUP37, PARPBP, LINC00485, PAH, ASCL1, C12orf42,
ENSG00000257681, NT5DC3, ENSG00000257327, HSP90B1, TTC41P, MIR3652, UQCC6, TDG, ENSG00000288744, HCFC2, GLT8D2, NFYB, AC089983.2, TXNRD1, ENSG00000258111, SLC41A2, NOPCHAP1, ALDH1L2, WASHC4, APPL2, AC078874.1, C12orf75, CASC18, NUAK1, CKAP4,
TCP11L2, POLR3B, RFX4, RIC8B, ENSG00000257545, TMEM263, TMEM263-DT, MTERF2, CRY1, AC078929.1, ABTB3, ENSG00000289344, PWP1, PRDM4, ASCL4, ENSG00000258072, ENSG00000257129, WSCD2, CMKLR1, FICD, LINC01498, AC008119.1, SART3, TMEM119, ENSG00000257221,
CORO1C, SSH1, DAO, SVOP, ENSG00000279630, USP30, UNG, FOXN4, KCTD10, UBE3B, MVK, MMAB, FAM222A, TRPV4, MIR4497, GLTP, AC007834.1, TCHP, GIT2, ANKRD13A, ENSG00000280426, C12orf76, ENSG00000286220, ENSG00000290863, IFT81,
ATP2A2, ENSG00000289311, ANAPC7, ENSG00000258011, ARPC3, GPN3, FAM216A, VPS29, RAD9B, ENSG00000278993, PPTC7, TCTN1, HVCN1, PPP1CC, CCDC63, VHRT, CUX2, PHETA1, LINC02356, SH2B3, ATXN2, ATXN2-AS, BRAP, ACAD10, ALDH2,
MAPKAPK5, MAPKAPK5-AS1, ENSG00000292259, ERP29, TMEM116, NAA25, TRAFD1, HECTD4, PTPN11, RPH3A, OAS3, DTX1, RASAL1, CFAP73, MIR7106, DDX54, RITA1, DRC10, TPCN1, SLC8B1, PLBD2, SDS, SDSL, ENSG00000257935, AC009731.1,
ENSG00000257359, RBM19, LOC105369998, TBX3, LOC124900329, AC078880.4, ENSG00000276972, AC078880.2, AC009803.2, MED13L, AC079384.2, ENSG00000258018, LINC00173, AC125603.3, SPRING1, RNFT2, ENSG00000290033, FBXW8, TESC, ENSG00000258285, FBXO21, NOS1, KSR2, RFC5, WSB2,
VSIG10, PEBP1, TAOK3, SUDS3, LOC124903031, LOC105370024, TMEM233, PRKAB1-AS1, PRKAB1, CIT, BICDL1, ENSG00000255575, RAB35, RAB35-AS1, GCN1, RPLP0, PXN-AS1, AC004263.1, PXN, RNU4-1, RNU4-2, PLA2G1B, COX6A1, ENSG00000111780, TRIAP1,
GATC, DYNLL1, SRSF9, NRAV, COQ5, RNF10, LOC128071547, CABP1, CABP1-DT, MLEC, UNC119B, ACADS, AC069234.1, SPPL3, HNF1A, C12orf43, OASL, ENSG00000279001, P2RX7, P2RX4, CAMKK2, ANAPC5, RNF34, MIR7107, KDM2B,
ORAI1, ENSG00000286586, TMEM120B, RHOF, AC084018.1, AC084018.2, PSMD9, ENSG00000256950, AC069503.4, BCL7A, LINC02985, MLXIP, B3GNT4, DIABLO, VPS33A, ENSG00000256861, CLIP1, ZCCHC8, AC127002.2, RSRC2, KNTC1, DENR, CCDC62, HIP1R, ENSG00000280138,
VPS37B, ABCB9, OGFOD2, ENSG00000256028, ARL6IP4, PITPNM2, PITPNM2-AS1, MPHOSPH9, MTRFR, CDK2AP1, SBNO1, SBNO1-AS1, MIR8072, KMT5A, RILPL2, SNRNP35, AC145423.3, RILPL1, TMED2, ENSG00000247373, DDX55, GTF2H3, EIF2B1, TCTN2, ATP6V0A2,
DNAH10, AC068790.4, CCDC92, ZNF664, ENSG00000274874, ENSG00000256827, ENSG00000178882, LOC105370047, ENSG00000278973, ENSG00000280444, LOC124903045, SCARB1, UBC, MIR5188, DHX37, BRI3BP, AACS, TMEM132B, ENSG00000279462, LINC00939, LINC02826, SLC15A4, GLT1D1, ENSG00000279650, STX2,
RAN, ADGRD1, ENSG00000279581, ENSG00000256810, ENSG00000230294, AC140118.2, AC073578.2, AC073578.5, ENSG00000279455, AC117500.6, ENSG00000279153, RNA5SP377, SFSWAP, RNA5SP378, MMP17, ENSG00000279283, PUS1, ENSG00000255992, EP400, AC137590.2, EP400P1, NOC4L, DDX51, AC138466.1, LINC02361,
ENSG00000256943, AC148477.2, ENSG00000278872, FBRSL1, ENSG00000280287, MIR6763, AC131212.1, LRCOL1, P2RX2, PXMP2, POLE, ENSG00000256632, PGAM5, ANKLE2, GOLGA3, CHFR, ENSG00000236617, ZNF605, LOC124903064, ZNF26, ZNF84, ZNF84-DT, ZNF140, ZNF891, ZNF10,
ENSG00000256825, ZNF268, ENSG00000242756, ENSG00000291256, ENSG00000226057, SMPD4P2, ENSG00000121388, ENSG00000238132, MPHOSPH8, PSPC1, ST6GALNAC4P1, ZMYM5, AL355001.2, ZMYM2, GJA3, GJB2, CRYL1, IFT88, LOC105370103, IL17D, AL161772.1, EEF1AKMT1, XPO4, LATS2, SAP18,
LOC124900339, SKA3, MRPL57, MIPEPP3, LOC101928764, ENSG00000236953, ZDHHC20, MICU2, ENSG00000225777, ENSG00000234685, ENSG00000262619, LOC124903134, SACS, LINC00327, LOC124903135, TNFRSF19, ENSG00000289332, MIPEP, PCOTH, C1QTNF9B, LOC105370115, SPATA13, ENSG00000273167, SPATA13-AS1, C1QTNF9,
PARP4, LOC105370295, ATP12A, ENSG00000285806, AL391560.2, CPAP, LSP1P1, ENSG00000276958, MTMR6, NUP58, AL590787.1, ATP8A2, SHISA2, RNF6, AL138966.2, CDK8, WASF3, AL159978.1, GPR12, USP12, ENSG00000230641, RPL21, ENSG00000275294, RASL11A, GTF3A
